Organism: Danio rerio
Source: Gene Ontology annotations
Aspect: molecular function
Evidence codes: IBA biological aspect of ancestor; ISS sequence or structural similarity

Genes annotated directly (1):
- dzip1 (DAZ interacting zinc finger protein 1): enables, ISS; IBA

GO term: BBSome binding
Binding to a BBSome complex.
Identifier: GO:0062063
Parent terms: is a protein-containing complex binding
